Exserohilum turcica Et28A: curated Gene Ontology annotations
Source: UniProt-GOA
Evidence codes: EXP inferred from experiment

NADPH-hemoprotein reductase activity (molecular function, GO:0003958)
- CYP505U2 (Self-sufficient cytochrome P450 monooxygenase CYP505U2): enables, EXP PMID:36607403

fatty acid in-chain hydroxylase activity (molecular function, GO:0052722)
- CYP505U2: enables, EXP PMID:36607403

oxidoreductase activity, acting on paired donors, with incorporation or reduction of molecular oxygen, reduced flavin or flavoprotein as one donor, and incorporation of one atom of oxygen (molecular function, GO:0016712)
- CYP505U2: enables, EXP PMID:36607403
